Organism: Homo sapiens
Source: miEAA, NPInter mature

microRNAs (1):
hsa-miR-218-1-3p

microRNA set: C14orf43
